TRIPITRAMINE
Homo sapiens, DGIdb

Targets (5):
- CHRM3 (cholinergic receptor muscarinic 3): inhibitor; GuideToPharmacology
- CHRM5 (cholinergic receptor muscarinic 5): inhibitor; GuideToPharmacology
- CHRM2 (cholinergic receptor muscarinic 2): inhibitor; GuideToPharmacology
- CHRM4 (cholinergic receptor muscarinic 4): inhibitor; GuideToPharmacology
- CHRM1 (cholinergic receptor muscarinic 1): inhibitor; GuideToPharmacology
